GO term: regulation of sister chromatid segregation
Species: Rattus norvegicus
Database: Gene Ontology annotations
Description: Any process that modulates the frequency, rate or extent of sister chromatid segregation.
Identifier: GO:0033045
Parent terms: is a regulation of chromosome organization; is a regulation of chromosome segregation
Regulates: regulates sister chromatid segregation
Child terms with annotated genes: negative regulation of sister chromatid segregation (26); regulation of mitotic sister chromatid segregation (49); metaphase/anaphase transition of cell cycle (7); regulation of metaphase/anaphase transition of cell cycle (59)
Aspect: biological process
Evidence codes: IBA biological aspect of ancestor; IEA electronic annotation; ISO sequence orthology

Genes annotated directly (2):
- Rmi2 (RecQ mediated genome instability 2): involved in, IBA; ISO
- Bub1b (BUB1 mitotic checkpoint serine/threonine kinase B): involved in, IEA

Further genes annotated to more specific terms (70):
Haspin, Plk1, Klhl22, Hnrnpu, Mad2l1, Ttk, Cdc6, Usp44, Zwilch, Ik, Nsmce2, Mad1l1, Numa1, Anapc4, Cdc23, Anapc2, Anapc15, Kat5, Ccnb1, Cdk1, Rb1, Mos, Zfp207, Ube2c, Trip13,
Knl1, Prpf4b, Prap1, Kntc1, Cdk5rap2, Zw10, Dusp1, Lcmt1, Anapc5, Birc5, Tex14, Cit, Kat2b, Tpr, Hecw2, Xrcc3, Anapc11, Riok2, Sirt1, Npb, Ska1, Becn1, Spdl1, Zwint, Fbxo5,
Tacc3, Cdc27, Ska3, Cul3, Cdc20, Bub1, Atm, Nek6, Ndc80, Khdc3, Anapc7, Rad21, Dync1li1, Mad2l1bp, Mapk15, Gen1, Cenpe, Chfr, Apc, Aurkb
